protein C-terminal leucine carboxyl O-methyltransferase activity
Mus musculus, Gene Ontology annotations

Catalysis of the reaction: S-adenosyl-L-methionine + [protein]-L-leucine = S-adenosyl-L-homocysteine + [protein]-L-leucine methyl ester. This modification occurs only at the oxygen atoms of the free alpha carboxyl group of a leucine residue at the C-terminus of the protein.

Identifier: GO:0018423
Synonyms: protein-leucine O-methyltransferase activity
Parent terms: is a protein C-terminal carboxyl O-methyltransferase activity; is a S-adenosylmethionine-dependent methyltransferase activity
Aspect: molecular function
Evidence codes: IEA electronic annotation; ISO sequence orthology

Genes annotated directly (1):
- Lcmt1 (leucine carboxyl methyltransferase 1): enables, IEA; ISO
